adult fruitless pSP-e neuron
Drosophila melanogaster, Alliance of Genome Resources curated wild-type expression

Adult fruitless neuron with its soma in the posterior superior protocerebrum (Cachero et al., 2010). There are approximately three of these cells per hemisphere (Cachero et al., 2010).

Identifier: FBbt:00110533
Synonyms: fru-pSP-e; pSP-e neuron
Parent terms: is a fruitless expressing neuron; is a adult CNS neuron

Genes expressed here (1):
- fru (fruitless): (adult stage, in situ reporter) PMID:20832311
